positive regulation of receptor localization to synapse
Sus scrofa, Gene Ontology annotations

Any process that activates or increases the frequency, rate or extent of receptor localization to synapse.

Identifier: GO:1902685
Synonyms: positive regulation of receptor localisation to synapse; up regulation of receptor localisation to synapse; up regulation of receptor localization to synapse; up-regulation of receptor localisation to synapse; up-regulation of receptor localization to synapse; upregulation of receptor localisation to synapse
Parent terms: is a positive regulation of biological process; is a regulation of receptor localization to synapse
Regulates: positively regulates receptor localization to synapse
Aspect: biological process
Evidence codes: IEA electronic annotation

Genes annotated directly (2):
- ZDHHC3 (zinc finger DHHC-type palmitoyltransferase 3): involved in, IEA
- TYROBP (transmembrane immune signaling adaptor TYROBP): involved in, IEA
